Organism: Drosophila melanogaster
Source: Alliance of Genome Resources disease annotations
Evidence codes: IEA electronic annotation

Associated genes (1):
- ATPsynO (ATP synthase, oligomycin sensitivity conferring protein): implicated via orthology, IEA based on ATP5PO (Hsa)

Disease: mitochondrial complex V (ATP synthase) deficiency nuclear type 7
A mitochondrial complex V (ATP synthase) deficiency that has material basis in homozygous or compound heterozygous mutation in the ATP5PO gene on chromosome 21q22.11.
Identifier: DOID:0070464
Synonyms: ATP5PO-RELATED CONDITION; MC5DN7
Parent terms: is a autosomal recessive disease; is a mitochondrial complex V (ATP synthase) deficiency
